Organism: Homo sapiens
Source: Harmonizome dataset DisGeNET Gene-Phenotype Associations
Set type: phenotype
Association: gene-phenotype associations curated from genetic association studies
Measurement: genetic association by data aggregation from genome-wide association and other genetic association studies

Genes (226):
ABCA3, ABO, ACACA, ACAT1, ACE, ACE2, ACHE, ACP3, AGRP, ALB, ALOX12, ALOX15, APCS, APRT, ARIH1, ARTN, ASAP1, ASAP2, ASIC3, ATP11A, B3GAT1, BAG3, BATF2, BDKRB2, BLNK,
BMS1, BRD4, BTNL2, CAP1, CAT, CCDC39, CCDC40, CCL2, CCNO, CD160, CD79A, CD79B, CDK13, CEACAM5, CEL, CFAP298, CFAP300, CFD, CFTR, CLEC7A, COPA, CPN1, CRAT, CRP, CSF2,
CSF2RA, CSF2RB, CTLA4, CXCL8, DLEC1, DNAAF1, DNAAF11, DNAAF19, DNAAF2, DNAAF3, DNAAF4, DNAAF5, DNAAF6, DNAH1, DNAH11, DNAH5, DNAH9, DNAI1, DNAI2, DNAJB13, DNAL1, DNASE1, DNASE1L3, DPP9, DRC1,
DRC2, DRC4, DSP, EGF, EGFR, EIF2AK4, EPOR, ERLIN2, FAM13A, FARSB, GAS2L2, GBA1, GCH1, GIT1, GPT, HACD1, HLA-B, HLA-DPA1, HLA-DPB1, HLA-DRB1, HPGDS, HYDIN, IFNG, IGFALS, IGLL1,
IKZF1, IL17F, IL17RA, IL17RC, IL1B, IL1RN, IL2RG, IL4R, KCNIP4, KLK3, KNG1, LAMC2, LNPEP, LOC102724428, LPIN2, LRRC56, LRRC8A, MARS1, MBP, MCF2L2, MCIDAS, MFAP1, MIPEP, MME, MMP9,
MPHOSPH6, MPZ, MRPS30, MTPAP, MUC5B, NARS1, NGF, NME8, NPNT, NRL, OAS1, ODAD1, ODAD2, ODAD3, ODAD4, OFD1, P2RX2, P2RX3, PANK2, PAPOLA, PARN, PARP9, PCSK7, PDAP1, PDE4A,
PDE5A, PER2, PIK3R1, PLP2, POMT1, PRG2, PRKCD, PRTN3, PTGDS, PTGER3, PTGIR, PTGIS, PTPN22, RAB27A, RBM45, REG3A, REN, RNF6, RPGR, RSPH1, RSPH3, RSPH4A, RSPH9, RTEL1, SERPINA1,
SERPINB6, SFTPA1, SFTPA2, SFTPC, SIK1, SLC11A1, SLC27A5, SLC4A7, SLC7A1, SLCO1B1, SMN1, SMN2, SMUG1, SNRPN, SNURF, SOD1, SORBS1, SP110, SPAG1, SPNS1, STAT3, STK36, STMN1, STN1, TAC1,
TACR1, TACR2, TBPL1, TCF3, TERT, TGFB1, TGFBR2, TNF, TOP2B, TRAF3IP2, TRPA1, TRPM2, TRPM8, TRPV1, TRPV4, TRPV6, TSC1, TSC2, TUSC2, TYRP1, UGT2B7, VCP, VEGFA, WWOX, XPNPEP1,
ZMYND10

Gene list: Coughing
Link: https://www.disgenet.org/browser/0/1/0/C0010200
